Organism: Danio rerio
Source: Gene Ontology annotations
Aspect: biological process
Further genes annotated only to more specific terms: 1709
Evidence codes: IEA electronic annotation

Genes annotated directly (2):
- prdm1b (PR domain containing 1b, with ZNF domain): involved in, IEA
- prdm1c (PR domain containing 1c, with ZNF domain): involved in, IEA

GO term: cellular developmental process
A biological process whose specific outcome is the progression of a cell over time from an initial condition to a later condition.
Identifier: GO:0048869
Parent terms: is a cellular process; is a developmental process
Child terms with annotated genes: cell fate specification (74); cell fate determination (4); cell differentiation (1710); cell dedifferentiation (4); cell fate commitment (111); cell development (1233); cell maturation (51)
